Organism: Rattus norvegicus
Source: Reactome, Enrichment Map gene sets
Note: members projected from human orthologs

Genes (7):
Papss1 Slc35b2 Slc26a11 Slc26a2 Slc26a1 Papss2 Slc35b3

Pathway: Transport and metabolism of PAPS
Identifier: 10184759
